microRNA set: Atp11b
Species: Mus musculus
Database: miEAA, miRTarBase mature

microRNAs (1):
mmu-miR-325-3p
